Organism: Homo sapiens
Source: Enrichr library Enrichr Users Contributed Lists 2020
Set type: gene lists contributed by users
Resource: https://maayanlab.cloud/Enrichr

Down-regulated or lower (93):
- AARSD1 (alanyl-tRNA synthetase domain containing 1)
- ACADM (acyl-CoA dehydrogenase medium chain)
- ACSM3 (acyl-CoA synthetase medium chain family member 3)
- ATG3 (autophagy related 3)
- ATP2C1 (ATPase secretory pathway Ca2+ transporting 1)
- B4GALT1 (beta-1,4-galactosyltransferase 1)
- CAPN1 (calpain 1)
- CEP97 (centrosomal protein 97)
- CLUH (CLUH binding protein of NUMT mRNA)
- CREG1 (cellular repressor of E1A stimulated genes 1)
- CRK (CRK proto-oncogene, adaptor protein)
- CTSZ (cathepsin Z)
- CUL5 (cullin 5)
- DCTN2 (dynactin subunit 2)
- DDX42 (DEAD-box helicase 42)
- DHRS2 (dehydrogenase/reductase 2)
- DNM1L (dynamin 1L)
- DNMT1 (DNA methyltransferase 1)
- DRG1 (developmentally regulated GTP binding protein 1)
- EIF2S3 (eukaryotic translation initiation factor 2 subunit gamma)
- EIF2S3B (eukaryotic translation initiation factor 2 subunit gamma B)
- EMC1 (ER membrane protein complex subunit 1)
- ERGIC1 (endoplasmic reticulum-golgi intermediate compartment 1)
- ERMP1 (endoplasmic reticulum metallopeptidase 1)
- EXOSC10 (exosome component 10)
- FANCI (FA complementation group I)
- FIBP (FGF1 intracellular binding protein)
- FUS (FUS DNA/RNA binding protein)
- GALK1 (galactokinase 1)
- GINS4 (GINS complex subunit 4)
- GOPC (golgi associated PDZ and coiled-coil motif containing)
- GPD1L (glycerol-3-phosphate dehydrogenase 1 like)
- GPHN (gephyrin)
- HEXA (hexosaminidase subunit alpha)
- HMCES (5-hydroxymethylcytosine binding, ES cell specific)
- HPGD (15-hydroxyprostaglandin dehydrogenase)
- IPO8 (importin 8)
- LSM8 (LSM8 homolog, U6 small nuclear RNA associated)
- MALSU1 (mitochondrial assembly of ribosomal large subunit 1)
- MAP7 (microtubule associated protein 7)
- MCM4 (minichromosome maintenance complex component 4)
- MCM5 (minichromosome maintenance complex component 5)
- MRPL15 (mitochondrial ribosomal protein L15)
- MRPL22 (mitochondrial ribosomal protein L22)
- MRPL23 (mitochondrial ribosomal protein L23)
- MRPL46 (mitochondrial ribosomal protein L46)
- MRPL58 (mitochondrial ribosomal protein L58)
- MRRF (mitochondrial ribosome recycling factor)
- MTX1 (metaxin 1)
- NADK2 (NAD kinase 2, mitochondrial)
- NAXE (NAD(P)HX epimerase)
- NDUFA3 (NADH:ubiquinone oxidoreductase subunit A3)
- NDUFAF1 (NADH:ubiquinone oxidoreductase complex assembly factor 1)
- NOP58 (NOP58 ribonucleoprotein)
- NSUN2 (NOP2/Sun RNA methyltransferase 2)
- NT5DC1 (5'-nucleotidase domain containing 1)
- OGA (O-GlcNAcase)
- OSBPL8 (oxysterol binding protein like 8)
- P4HTM (prolyl 4-hydroxylase, transmembrane)
- PAF1 (PAF1 component of Paf1/RNA polymerase II complex)
- PFKL (phosphofructokinase, liver type)
- PICALM (phosphatidylinositol binding clathrin assembly protein)
- POLR1C (RNA polymerase I and III subunit C)
- PREP (prolyl endopeptidase)
- PRIM2 (DNA primase subunit 2)
- PTGES3L-AARSD1 (PTGES3L-AARSD1 readthrough)
- PTPRF (protein tyrosine phosphatase receptor type F)
- PUS7 (pseudouridine synthase 7)
- RHOT1 (ras homolog family member T1)
- RPAP3 (RNA polymerase II associated protein 3)
- RPL17 (ribosomal protein L17)
- RPS13 (ribosomal protein S13)
- RPS15 (ribosomal protein S15)
- SEC23IP (SEC23 interacting protein)
- SMC2 (structural maintenance of chromosomes 2)
- SRSF6 (serine and arginine rich splicing factor 6)
- STK39 (serine/threonine kinase 39)
- TAMM41 (TAM41 mitochondrial translocator assembly and maintenance homolog)
- THOP1 (thimet oligopeptidase 1)
- THYN1 (thymocyte nuclear protein 1)
- TIMM23 (translocase of inner mitochondrial membrane 23)
- TIMM23B (translocase of inner mitochondrial membrane 23 homolog B)
- TIMM50 (translocase of inner mitochondrial membrane 50)
- TLE3 (TLE family member 3, transcriptional corepressor)
- TMEM214 (transmembrane protein 214)
- TMEM245 (transmembrane protein 245)
- TP53RK (TP53 regulating kinase)
- TRAPPC3 (trafficking protein particle complex subunit 3)
- TUBB6 (tubulin beta 6 class V)
- TUBGCP2 (tubulin gamma complex component 2)
- UROD (uroporphyrinogen decarboxylase)
- VBP1 (VHL binding protein 1)
- WRNIP1 (WRN helicase interacting protein 1)

Gene list: 22rv
